# Foxa1

Organism: Mus musculus
Source: miEAA, TransmiR Transcription factors precursor

microRNAs (190):
mmu-let-7k mmu-mir-101a mmu-mir-101b mmu-mir-101c mmu-mir-103-1 mmu-mir-106b mmu-mir-107 mmu-mir-1191b mmu-mir-1192 mmu-mir-12184 mmu-mir-12185 mmu-mir-12191 mmu-mir-12194 mmu-mir-12196 mmu-mir-12198 mmu-mir-122 mmu-mir-12201 mmu-mir-1251 mmu-mir-130a mmu-mir-148a mmu-mir-153 mmu-mir-15a mmu-mir-16-1 mmu-mir-1843a mmu-mir-1895
mmu-mir-1903 mmu-mir-1904 mmu-mir-190a mmu-mir-1930 mmu-mir-1933 mmu-mir-1947 mmu-mir-1948 mmu-mir-1950 mmu-mir-1960 mmu-mir-1964 mmu-mir-1968 mmu-mir-1970b mmu-mir-1970c mmu-mir-1981 mmu-mir-208b mmu-mir-218-1 mmu-mir-21a mmu-mir-21c mmu-mir-22 mmu-mir-25 mmu-mir-2861 mmu-mir-290b mmu-mir-292b mmu-mir-29b-2 mmu-mir-29c
mmu-mir-3062 mmu-mir-3069 mmu-mir-3073a mmu-mir-3073b mmu-mir-3075 mmu-mir-3076 mmu-mir-3077 mmu-mir-3084-1 mmu-mir-3084-2 mmu-mir-3091 mmu-mir-3098 mmu-mir-30c-1 mmu-mir-30e mmu-mir-3101 mmu-mir-326 mmu-mir-33 mmu-mir-339 mmu-mir-340 mmu-mir-3473d mmu-mir-375 mmu-mir-3960 mmu-mir-3965 mmu-mir-3968 mmu-mir-3971 mmu-mir-455
mmu-mir-484 mmu-mir-497b mmu-mir-5107 mmu-mir-5112 mmu-mir-5123 mmu-mir-5124a mmu-mir-5135 mmu-mir-5623 mmu-mir-5627 mmu-mir-592 mmu-mir-6236 mmu-mir-6349 mmu-mir-6353 mmu-mir-6372 mmu-mir-6374 mmu-mir-6387 mmu-mir-6391 mmu-mir-6392 mmu-mir-6400 mmu-mir-6404 mmu-mir-6407 mmu-mir-6539 mmu-mir-670 mmu-mir-6715 mmu-mir-688
mmu-mir-6898 mmu-mir-6899 mmu-mir-6905 mmu-mir-6916 mmu-mir-6917 mmu-mir-692-1 mmu-mir-6921 mmu-mir-6922 mmu-mir-6926 mmu-mir-6930 mmu-mir-6931 mmu-mir-6933 mmu-mir-6937 mmu-mir-6939 mmu-mir-6942 mmu-mir-6943 mmu-mir-6946 mmu-mir-6949 mmu-mir-6952 mmu-mir-6954 mmu-mir-6960 mmu-mir-6962 mmu-mir-6965 mmu-mir-6966 mmu-mir-6967-1
mmu-mir-6967-2 mmu-mir-6968 mmu-mir-6969 mmu-mir-6972 mmu-mir-6978 mmu-mir-6984 mmu-mir-6995 mmu-mir-6996 mmu-mir-6999 mmu-mir-7001 mmu-mir-7003 mmu-mir-7011 mmu-mir-7015 mmu-mir-7017 mmu-mir-7019 mmu-mir-702 mmu-mir-7022 mmu-mir-7031 mmu-mir-7033 mmu-mir-704 mmu-mir-7043 mmu-mir-7044 mmu-mir-7046 mmu-mir-7048 mmu-mir-7051
mmu-mir-7052 mmu-mir-7054 mmu-mir-7068 mmu-mir-707 mmu-mir-7070 mmu-mir-7072 mmu-mir-7074 mmu-mir-7084 mmu-mir-7087 mmu-mir-7088 mmu-mir-7115 mmu-mir-7116 mmu-mir-7117 mmu-mir-7118 mmu-mir-7119 mmu-mir-7212 mmu-mir-7224 mmu-mir-7225 mmu-mir-7231 mmu-mir-7236 mmu-mir-7237 mmu-mir-7240 mmu-mir-7653 mmu-mir-7655 mmu-mir-7657
mmu-mir-7661 mmu-mir-7668 mmu-mir-7670 mmu-mir-7674 mmu-mir-7675 mmu-mir-7676-2 mmu-mir-7678 mmu-mir-7679 mmu-mir-7684 mmu-mir-8107 mmu-mir-8110 mmu-mir-8112 mmu-mir-8115 mmu-mir-93 mmu-mir-9718
